Set: RNA processing (GO:0006396)
Species: Drosophila melanogaster
Database: FlyEnrichr library GO Biological Process 2018
Set type: genes annotated to a Gene Ontology biological process

Genes (44):
- Acn (Acinus)
- Adar (Adenosine deaminase acting on RNA)
- Adat1 (Adenosine deaminase, tRNA-specific 1)
- B52 (B52)
- BCAS2 (BCAS2)
- Brr2 (Brr2 U5 snRNP complex subunit)
- btz (barentsz)
- cbc (crowded by cid)
- CG34334 (uncharacterized protein)
- CG7483 (uncharacterized protein)
- Cpsf5 (Cleavage and polyadenylation specific factor 5)
- drosha (drosha)
- fand (fandango)
- ldbr (lariat debranching enzyme)
- LSm1 (Like Sm 1)
- Lsm10 (Lsm10)
- LSm7 (Like Sm 7)
- mago (mago nashi)
- mRpL44 (mitochondrial ribosomal protein L44)
- PNPase (Polynucleotide phosphorylase)
- Psi (P-element somatic inhibitor)
- Rbp1 (RNA-binding protein 1)
- Rbp1-like (Rbp1-like)
- Rbp4 (RNA-binding protein 4)
- Rnp4F (RNA-binding protein 4F)
- RnpS1 (RNA-binding protein S1)
- SLIRP2 (SRA stem-loop interacting RNA binding protein 2)
- Slu7 (Slu7)
- Smu1 (Smu1 spliceosomal factor)
- snf (sans fille)
- SNRPG (Small nuclear ribonucleoprotein G)
- spt4 (spt4)
- Spt5 (Spt5)
- Srrm234 (Serine-arginine repetitive matrix 2/3/4)
- su(f) (suppressor of forked)
- Suv3 (Suv3 helicase)
- tra (transformer)
- tra2 (transformer 2)
- Tsen2 (tRNA splicing endonuclease subunit 2)
- Tsen34 (tRNA splicing endonuclease subunit 34)
- tsu (tsunagi)
- U2af38 (U2 small nuclear riboprotein auxiliary factor 38)
- U2af50 (U2 small nuclear riboprotein auxiliary factor 50)
- x16 (x16 splicing factor)
